# Human parechovirus 1 2C

Organism: Homo sapiens
Source: Enrichr library Virus-Host PPI P-HIPSTer 2020
Set type: human proteins that interact, or are predicted to interact, with a virus or viral protein
Resource: http://phipster.org/

Genes (22):
- YWHAE (tyrosine 3-monooxygenase/tryptophan 5-monooxygenase activation protein epsilon)
- GRB2 (growth factor receptor bound protein 2)
- VCP (valosin containing protein)
- ATM (ATM serine/threonine kinase)
- YWHAZ (tyrosine 3-monooxygenase/tryptophan 5-monooxygenase activation protein zeta)
- SRC (SRC proto-oncogene, non-receptor tyrosine kinase)
- YWHAB (tyrosine 3-monooxygenase/tryptophan 5-monooxygenase activation protein beta)
- STAT3 (signal transducer and activator of transcription 3)
- GSTA1 (glutathione S-transferase alpha 1)
- YWHAH (tyrosine 3-monooxygenase/tryptophan 5-monooxygenase activation protein eta)
- GSTA4 (glutathione S-transferase alpha 4)
- STAT1 (signal transducer and activator of transcription 1)
- HSPA5 (heat shock protein family A (Hsp70) member 5)
- YWHAG (tyrosine 3-monooxygenase/tryptophan 5-monooxygenase activation protein gamma)
- HSPA8 (heat shock protein family A (Hsp70) member 8)
- GSTA2 (glutathione S-transferase alpha 2)
- GSTA3 (glutathione S-transferase alpha 3)
- BRCA1 (BRCA1 DNA repair associated)
- CTNNB1 (catenin beta 1)
- YWHAQ (tyrosine 3-monooxygenase/tryptophan 5-monooxygenase activation protein theta)
- GSTA5 (glutathione S-transferase alpha 5)
- ITGA4 (integrin subunit alpha 4)
